# HP_CEREBRAL_HYPOPLASIA

Organism: Homo sapiens
Source: MSigDB 2026.2.Hs, Human Phenotype Ontology

Cerebral hypoplasia. Underdevelopment of the cerebrum. [https://orcid.org/0000-0002-0736-9199]

Members (61):
CDK6 CDK5RAP2 NCAPD3 COPB2 TRAPPC14 MKS1 PHC1 MBD5 STIL CSPP1 HHAT GCDH KRAS METTL5 SASS6 BRAF ANKLE2 ASPM SLC35C1 KIAA0586 HSD17B4 WDR62 PYCR2 SARS1 PHGDH
NUP37 WARS1 INPP4A MYSM1 ARHGEF9 KNL1 TM2D3 FH WDR45B CEP135 MAP2K2 CENPE CNNM2 FDXR MAP2K1 RNU4ATAC CPAP C2CD3 PDCD6IP BUB1B DPM1 KIF14 DHCR7 FOXG1 MFSD2A
TAF13 MCPH1 RTTN COASY CIT FIG4 MCM7 CEP152 TRAPPC10 ATP1A1 VAC14

Exact source: HP:0006872
